carbon-sulfur lyase activity
Macaca mulatta, Gene Ontology annotations

Catalysis of the elimination of hydrogen sulfide or substituted H2S.

Identifier: GO:0016846
Synonyms: carbon-sulphur lyase activity
Parent terms: is a lyase activity
Child terms with annotated genes: cystathionine gamma-lyase activity (1); holocytochrome-c synthase activity (1); lactoylglutathione lyase activity (1); leukotriene-C4 synthase activity (4); selenocysteine lyase activity (1); L-cystine L-cysteine-lyase (deaminating) activity (1); cysteine-S-conjugate beta-lyase activity (3); homocysteine desulfhydrase activity (1); selenocystathionine gamma-lyase activity (1)
Aspect: molecular function
Evidence codes: IBA biological aspect of ancestor; IEA electronic annotation

Genes annotated directly (3):
- CENPV (centromere protein V): enables, IEA
- CENPVL3 (centromere protein V like 3): enables, IEA
- LOC717718 (centromere protein V-like protein 1): enables, IEA

Shown not to apply (1):
- ACCSL (1-aminocyclopropane-1-carboxylate synthase homolog (inactive) like): enables, IBA

Further genes annotated to more specific terms (11):
MGST2 MGST3 LTC4S CTH GLO1 SCLY ALOX5AP HCCS KYAT3 KYAT1 LOC717142
